amidinotransferase activity
Bos taurus, Gene Ontology annotations

Catalysis of the reversible transfer of an amidino group to an acceptor.

Identifier: GO:0015067
Synonyms: transamidinase activity
Parent terms: is a transferase activity, transferring one-carbon groups
Child terms with annotated genes: glycine amidinotransferase activity (1)
Aspect: molecular function
Evidence codes: IEA electronic annotation; ISS sequence or structural similarity

Genes annotated directly (1):
- GATM (glycine amidinotransferase): enables, IEA; ISS
